Organism: Homo sapiens
Source: Harmonizome dataset GO Biological Process Annotations
Set type: biological process
Association: gene-biological process associations from curated gene annotations
Measurement: association by literature curation

Genes (29):
- SOD2 (superoxide dismutase 2)
- GPX1 (glutathione peroxidase 1)
- PRKN (parkin RBR E3 ubiquitin protein ligase)
- PARK7 (Parkinsonism associated deglycase)
- NONO (non-POU domain containing octamer binding)
- PINK1 (PTEN induced kinase 1)
- HIF1A (hypoxia inducible factor 1 subunit alpha)
- HGF (hepatocyte growth factor)
- TRAP1 (TNF receptor associated protein 1)
- SIRT1 (sirtuin 1)
- TXN (thioredoxin)
- PYCR1 (pyrroline-5-carboxylate reductase 1)
- HTRA2 (HtrA serine peptidase 2)
- VNN1 (vanin 1)
- BAG5 (BAG cochaperone 5)
- NFE2L2 (NFE2 like bZIP transcription factor 2)
- ATF4 (activating transcription factor 4)
- LRRK2 (leucine rich repeat kinase 2)
- INS (insulin)
- MAPK7 (mitogen-activated protein kinase 7)
- RACK1 (receptor for activated C kinase 1)
- GPR37 (G protein-coupled receptor 37)
- NOL3 (nucleolar protein 3)
- MET (MET proto-oncogene, receptor tyrosine kinase)
- NME5 (NME/NM23 family member 5)
- AKT1 (AKT serine/threonine kinase 1)
- HSPB1 (heat shock protein family B (small) member 1)
- HP (haptoglobin)
- GPR37L1 (G protein-coupled receptor 37 like 1)

Set: negative regulation of response to oxidative stress
Any process that stops, prevents or reduces the frequency, rate or extent of response to oxidative stress. (Gene Ontology, GO_1902883)
Link: http://amigo.geneontology.org/amigo/term/GO:1902883
